PMC5412475 F1
Homo sapiens, Enrichr library PFOCR Pathways 2023

Study: PMC5412475
Set type: genes read from a pathway figure of a published paper
Resource: https://pfocr.wikipathways.org/

Genes (10):
- ACHE (acetylcholinesterase (Yt blood group))
- CRK (CRK proto-oncogene, adaptor protein)
- CRKL (CRK like proto-oncogene, adaptor protein)
- DOK7 (docking protein 7)
- ERBIN (erbb2 interacting protein)
- MUSK (muscle associated receptor tyrosine kinase)
- NRG1 (neuregulin 1)
- RAC1 (Rac family small GTPase 1)
- SORBS1 (sorbin and SH3 domain containing 1)
- SORBS2 (sorbin and SH3 domain containing 2)
